FOXF1 (forkhead box F1)
Homo sapiens, ChEA3 tissue library, upper GI

Content: genes co-expressed with the factor in samples of this tissue

Co-expressed genes (300):
TCF21, MAPK7, PTGER1, MFAP4, HHIP, XXBAC-B476C20.10, IGDCC4, NR2F1, WDR83, PCDH18, ELN, CDH11, RPL15, OLFML3, ZNF534, FOXP2, MDK, LTBP4, CALU, COL5A1, COL21A1, FBLN1, RPL34, HNRNPCP6, PABPC4L,
RPS20, NDN, TWSG1, SNAI2, TSC22D1, EDIL3, PLAC9, NREP, NACA4P, PCDHB2, UBA52, RPL12P38, RPS15A, NSA2, RPS4X, HOXA3, MATN2, VSTM4, COL13A1, RPL27A, RP1-182O16.1, ATP1B2, RP3-425C14.6, RPS23, RPS2P1,
SGCD, RP3-477M7.5, RPL26P31, FBXL7, RPL7, RP3-432I18.1, SEMA3A, LRRC17, SERPINE2, SNRPE, ARHGEF40, RP11-160H12.3, CTA-276O3.4, MGMT, AP000857.2, OR7E129P, NIFKP1, RSPO2, RPS27, RPS27A, PCOLCE, SHISA3, RP11-7F18.1, CCDC68, UBE2E3,
BRF2, SETP17, ZEB2, RP5-1136G2.1, ZNF404, PLEKHH2, AC009965.1, TMEM119, SLITRK6, CTD-2410N18.1, SPDYE20P, RPS9, EMP3, TMEM98, BEX3, RPL35A, RP11-432M8.18, RP5-1052I5.2, CHRD, LMO4, MTRNR2L12, EFEMP2, RDX, ZCCHC9, RPS19,
ITGA8, AKNAD1, RP11-136C24.1, RPL34P21, LAMC3, TMEM192, DLL1, AP000620.1, TRMT112, RP11-123M21.2, NLGN1, SSBP2, DNAAF9, SNRPGP8, MCMDC2, PIGC, FKBP14, RBIS, LDB2, SGCE, SPARCL1, COL16A1, RPL9P8, RPL9P5, MTND2P12,
DDR2, MTND2P16, ABI3BP, RPS28, AADAT, FZD2, DPP10, GLT8D2, IPO7P2, NAP1L1, SNRPF, NR2F2, NFIA, ZNF610, F2R, BAZ2B, AC098614.1, AMZ2P1, COMMD6, DET1, NEXN, HNRNPDL, OR7E121P, H3-3A, CC2D2A,
PRDM10, RPL22, RBM25, BDH2, RPS29, TGM2, MAN1C1, CCDC8, SUMO2, PTCH1, RPL23, HEPH, RP11-467M13.3, TRNAU1AP, SEPTIN7P2, RPL37, COLEC12, DACT3, KMT2E, SEPTIN11, CEP57, PHPT1, CCDC74BP1, CNIH1, GRIN3B,
ISLR, TBX18, LRRC58, RPS18P9, PTCD1, COIL, CCN1, RP11-313M3.1, MOCS1, S1PR2, RPL41, BMI1, PTN, COX7A1, RPL13A, FHL3, MEIS2, DDX18P1, PRR32, THBS2, COPG2, RECK, NECAB1, RP11-20O24.1, MMP2,
KB-1683C8.1, FABP2, AC027612.6, DACH2, HIC1, PCDH7, HMGN1, LDHC, ASPRV1, ARMCX7P, RTL8C, PSIP1, SRRM1, ZNF135, PEG10, RNF7, RPL31, C4orf46, COXFA4, RPS25, FAM161B, KIF24, LUM, GPR88, LAMA4,
ERG, PDLIM3, MALSU1, TERF1, DNAJB9, TMEM64, GPC6, PLSCR4, RP11-193E15.4, LGALS1, RP11-9D8.1, RP11-496I2.4, CTD-2377D24.2, RBP1, ZNF423, AP000354.2, GPRASP1, RP11-824M15.3, IGF1, CREB3L2, P2RY11, RPL28, AHI1, RPL35P3, CNTN5,
SNRPD1, HYI, RP11-321E2.13, NPAS3, ARSI, MTND1P20, GLIPR2, RP11-380G5.3, CDK17, MYH4, RP11-467J12.3, PMF1, LRRC4B, RSRC2, RFTN2, HCAR1, CYTL1, RP5-966M1.6, SLC4A1APP2, RNF175, ELOB, CPXM1, RP11-241I20.4, RP11-510M2.4, RP11-758I14.2,
GDNF, VCAN, ZNF285CP, UQCC3, RP11-680H20.1, CEP57L1, MTND4LP20, RPL30P15, L1TD1, RP11-113D6.3, SMIM11B, TIMP2, MTCO3P41, RP11-20E23.1, MTND4LP24, NMS, RPS17P17, IGHV3-30-2, OR11K2P, GK2, OFD1P12Y, KLF8P1, MTND2P14, ABCF2P2, SMARCE1P4
